GO0001829 trophectodermal cell differentiation
Mus musculus, miEAA, miRWalk GO mature

microRNAs (10):
mmu-miR-140-5p mmu-miR-470-5p mmu-miR-93-5p mmu-miR-124-3p mmu-miR-301b-3p mmu-miR-1a-3p mmu-miR-24-3p mmu-miR-133a-3p mmu-miR-19b-3p mmu-miR-34a-5p
